Organism: Mus musculus
Source: Gene Ontology annotations
Aspect: cellular component
Evidence codes: IBA biological aspect of ancestor; IEA electronic annotation; ISO sequence orthology; ISS sequence or structural similarity; NAS non-traceable author statement

Genes annotated directly (7):
- C1qa: part of, NAS PMID:28104818; ISS; IBA; IEA; 1 more
- C1qb: part of, NAS PMID:28104818; IBA; ISO
- C1qc: part of, NAS PMID:28104818; IBA; IEA; ISO
- C1ra: part of, ISS; ISO
- C1rb: part of, ISS; ISO
- C1s1: part of, ISO
- C1s2: part of, ISO

GO term: complement component C1 complex
A protein complex composed of six subunits of C1q, each formed of the three homologous polypeptide chains C1QA, C1QB, and C1QB, and tetramer of two C1QR and two C1QS polypeptide chains.
Identifier: GO:0005602
Parent terms: is a extracellular protein-containing complex
